Organism: Homo sapiens
Source: miEAA, NPInter mature

microRNAs (25):
hsa-miR-223-3p hsa-miR-3148 hsa-miR-323a-3p hsa-miR-4253 hsa-miR-4265 hsa-miR-4275 hsa-miR-4296 hsa-miR-4318 hsa-miR-4322 hsa-miR-454-3p hsa-miR-548a-5p hsa-miR-548b-3p hsa-miR-548c-3p hsa-miR-548d-3p hsa-miR-548h-5p hsa-miR-548i hsa-miR-548j-5p hsa-miR-548l hsa-miR-548n hsa-miR-548t-5p hsa-miR-548w hsa-miR-548x-3p hsa-miR-559 hsa-miR-589-3p hsa-miR-635

microRNA set: ZNF543
